negative regulation of growth (GO:0045926)
Danio rerio, FishEnrichr library GO Biological Process 2018

Set type: genes annotated to a Gene Ontology biological process

Genes (10):
- osgn1 (oxidative stress induced growth inhibitor 1)
- wnt11 (wingless-type MMTV integration site family, member 11)
- cdkn1ba (cyclin dependent kinase inhibitor 1Ba)
- igfbp2b (insulin like growth factor binding protein 2b)
- cdkn1bb (cyclin dependent kinase inhibitor 1Bb)
- igfbp2a (insulin like growth factor binding protein 2a)
- mstnb (myostatin b)
- osgin2 (oxidative stress induced growth inhibitor family member 2)
- mul2 (mitochondrial E3 ubiquitin protein ligase 2)
- sh3bp4a (SH3-domain binding protein 4a)
